GO term: G-rich strand telomeric DNA binding
Species: Aspergillus nidulans FGSC A4
Database: Gene Ontology annotations
Description: Binding to G-rich, single-stranded, telomere-associated DNA.
Identifier: GO:0098505
Parent terms: is a single-stranded telomeric DNA binding
Aspect: molecular function
Evidence codes: IBA biological aspect of ancestor

Genes annotated directly (1):
- ANIA_02141 (protein nimU): enables, IBA
